Organism: Mus musculus (genes given as human orthologs)
Source: Harmonizome dataset Allen Brain Atlas Adult Mouse Brain Tissue Gene Expression Profiles
Set type: tissue
Association: gene-tissue associations by differential expression of gene across tissues
Measurement: gene expression by in situ hybridization

High expression (7):
MPL, EXD1, SLC6A3, FCRL1, CYSLTR2, OPLAH, POC1B

Low expression (69):
SLC12A1 GOLGA4 TFPI2 OR2T8 KRT28 WDR41 LY96 DNAJC16 PRR15L SLC16A8 CYTIP ZBTB14 NLRP3 OAS2 GP9 CCND2 IL1A GNRH1 GNA14 PEX11G SLC2A10 LCN6 SLC39A2 ALKBH1 ZNF503
ALPK2 ISG20L2 GTF2A1 ZNF394 GNPNAT1 BPIFA2 RGSL1 RAPGEF6 DSCAM TNFRSF8 FEZF1 HOXB3 OR13G1 POLR1F OXT CUZD1 SPMIP9 THEMIS ERAS LHX6 RBM44 EXOSC6 RFTN2 TAS1R2 ADAMTS15
ERMAP PMCH C1orf56 MARVELD3 GLB1L2 COX18 ROR1 PLA2G2D SPTB TRIM6 SLC22A1 ADORA2A TSSK3 DNAH10 BLOC1S3 SERPINB2 SLC22A14 BHLHE23 IL6

Gene list: Midbrain, motor related
